Organism: Homo sapiens
Source: Enrichr library DisGeNET
Set type: genes associated with a disease
Resource: https://www.disgenet.org

Genes (17):
- ELOVL4 (ELOVL fatty acid elongase 4)
- GBA1 (glucosylceramidase beta 1)
- AIPL1 (AIP like 1 HSP90 co-chaperone)
- RIMS1 (regulating synaptic membrane exocytosis 1)
- CFAP418 (cilia and flagella associated protein 418)
- HK1 (hexokinase 1)
- DRAM2 (DNA damage regulated autophagy modulator 2)
- NMNAT1 (nicotinamide nucleotide adenylyltransferase 1)
- RDH5 (retinol dehydrogenase 5)
- RPGR (retinitis pigmentosa GTPase regulator)
- CRB1 (crumbs cell polarity complex component 1)
- RS1 (retinoschisin 1)
- RAX2 (retina and anterior neural fold homeobox 2)
- RPE (ribulose-5-phosphate-3-epimerase)
- RDH12 (retinol dehydrogenase 12)
- PRPH2 (peripherin 2)
- MERTK (MER proto-oncogene, tyrosine kinase)

Gene list: Atrophoderma maculatum
